GO term: exocytosis
Species: Homo sapiens
Database: Gene Ontology annotations
Description: A process of secretion by a cell that results in the release of intracellular molecules (e.g. hormones, matrix proteins) contained within a membrane-bounded vesicle. Exocytosis can occur either by full fusion, when the vesicle collapses into the plasma membrane, or by a kiss-and-run mechanism that involves the formation of a transient contact, a pore, between a granule (for example of chromaffin cells) and the plasma membrane. The latter process most of the time leads to only partial secretion of the granule content. Exocytosis begins with steps that prepare vesicles for fusion with the membrane (tethering and docking) and ends when molecules are secreted from the cell.
Identifier: GO:0006887
Synonyms: vesicle exocytosis
Parent terms: is a vesicle-mediated transport; is a secretion by cell
Child terms with annotated genes: constitutive secretory pathway (6); regulated exocytosis (120); exocytic insertion of neurotransmitter receptor to postsynaptic membrane (3); exocytic process (33); autophagosome-dependent secretion (1); exosomal secretion (4)
Aspect: biological process
Evidence codes: IBA biological aspect of ancestor; IDA direct assay; IEA electronic annotation; IMP mutant phenotype; ISS sequence or structural similarity; NAS non-traceable author statement; TAS traceable author statement

Genes annotated directly (33):
- ANK1 (ankyrin 1): involved in, NAS PMID:1833445
- ARFGEF1 (ARF guanine nucleotide exchange factor 1): involved in, TAS PMID:10212200; IEA
- ARFGEF2 (ARF guanine nucleotide exchange factor 2): involved in, TAS PMID:10212200; IEA
- CADPS (calcium dependent secretion activator): involved in, TAS PMID:1516133; IBA
- CCL3 (C-C motif chemokine ligand 3): involved in, IDA PMID:10734056
- CCL5 (C-C motif chemokine ligand 5): involved in, IDA PMID:10734056
- CCL8 (C-C motif chemokine ligand 8): involved in, IDA PMID:10734056
- CCR1 (C-C motif chemokine receptor 1): involved in, IDA PMID:10734056
- CDK16 (cyclin dependent kinase 16): involved in, ISS; IBA; IEA
- CPLX1 (complexin 1): involved in, TAS PMID:7553862
- DNAJC5 (DnaJ heat shock protein family (Hsp40) member C5): involved in, NAS PMID:10099709
- EXOC1 (exocyst complex component 1): involved in, NAS PMID:11406615; IEA; IBA
- EXOC3L1 (exocyst complex component 3 like 1): involved in, IEA; IBA; ISS PMID:18480549
- EXOC8 (exocyst complex component 8): acts upstream of or within, IDA PMID:14525976 | involved in, IEA
- JAGN1 (jagunal vesicle mediated transporter 1): involved in, TAS PMID:25129144
- LIN7A (lin-7 cell polarity scaffold A): involved in, TAS PMID:9753324
- MIA3 (MIA SH3 domain ER export factor 3): involved in, IMP PMID:19269366
- NLRP5 (NLR family pyrin domain containing 5): involved in, ISS
- NSF (N-ethylmaleimide sensitive factor, vesicle fusing ATPase): involved in, TAS PMID:15613468
- PIK3C2A (phosphatidylinositol-4-phosphate 3-kinase catalytic subunit type 2 alpha): involved in, TAS PMID:17371240
- PRSS12 (serine protease 12): involved in, ISS; IEA
- RAB11A (RAB11A, member RAS oncogene family): involved in, IBA; IEA
- RAB27A (RAB27A, member RAS oncogene family): involved in, IDA PMID:18812475; IBA
- RAB3A (RAB3A, member RAS oncogene family): involved in, IDA PMID:27325790
- RPH3AL (rabphilin 3A like (without C2 domains)): involved in, TAS PMID:9367993
- SCRN1 (secernin 1): involved in, ISS
- SNAP23 (synaptosome associated protein 23): involved in, IBA; IEA
- SNAP29 (synaptosome associated protein 29): involved in, TAS PMID:10839363; IBA
- SYTL1 (synaptotagmin like 1): involved in, IDA PMID:18266782; IBA; IEA
- SYTL2 (synaptotagmin like 2): involved in, IDA PMID:18812475; IBA; IEA
- VAMP2 (vesicle associated membrane protein 2): involved in, TAS PMID:10099709
- VAMP3 (vesicle associated membrane protein 3): involved in, TAS PMID:9885218
- WASHC1 (WASH complex subunit 1): involved in, IMP PMID:24344185; IBA

Genes annotated directly: involved in, IBA (45):
STX11, EXOC6B, RAB40C, STX17, RAB3D, SYTL4, WASH2P, SCAMP1, STXBP5L, RAB10, STX4, SCAMP3, STX19, STX1B, RAB27B, RAB12, RAB40AL, WASH4P, WASH6P, SYTL5, WASH3P, RAB13, RAB3B, RAB8B, CADPS2,
RAB3C, SYTL3, VAMP7, WIPF3, STX1A, SCAMP4, RAB15, RAB8A, SCAMP2, RAB40B, STXBP5, EXOC6, SNAP25, RAB25, SNAP47, RAB40A, EXOC5, STX2, SCAMP5, WASHC3

Genes annotated directly: involved in, IEA; IBA (6):
EXOC4, EXOC3L4, EXOC3, EXOC2, EXOC7, TNFAIP2

Genes annotated directly: involved in, IEA (8):
- EXOC3L2 (exocyst complex component 3 like 2)
- RAB11B (RAB11B, member RAS oncogene family)
- RIMS1 (regulating synaptic membrane exocytosis 1)
- RIMS2 (regulating synaptic membrane exocytosis 2)
- RIMS3 (regulating synaptic membrane exocytosis 3)
- RIMS4 (regulating synaptic membrane exocytosis 4)
- STXBP1 (syntaxin binding protein 1)
- SYCN (syncollin)

Further genes annotated to more specific terms (105):
- RAB11FIP1 (RAB11 family interacting protein 1)
- SCIN (scinderin)
- CLTRN (collectrin, amino acid transport regulator)
- PIK3CD (phosphatidylinositol-4,5-bisphosphate 3-kinase catalytic subunit delta)
- ZP4 (zona pellucida glycoprotein 4)
- SDF4 (stromal cell derived factor 4)
- TMEM167B (transmembrane protein 167B)
- SNAPIN (SNAP associated protein)
- STEAP2 (STEAP2 metalloreductase)
- TSPAN18 (tetraspanin 18)
- LYN (LYN proto-oncogene, Src family tyrosine kinase)
- SYT9 (synaptotagmin 9)
- RAB44 (RAB44, member RAS oncogene family)
- FCGR3A (Fc gamma receptor IIIa)
- SYNGR1 (synaptogyrin 1)
- GRP (gastrin releasing peptide)
- TPH1 (tryptophan hydroxylase 1)
- PRRT2 (proline rich transmembrane protein 2)
- ANXA3 (annexin A3)
- TMED10 (transmembrane p24 trafficking protein 10)
- SYT4 (synaptotagmin 4)
- SYT13 (synaptotagmin 13)
- RAB31 (RAB31, member RAS oncogene family)
- COPS5 (COP9 signalosome subunit 5)
- SYNJ1 (synaptojanin 1)
- PPP3CB (protein phosphatase 3 catalytic subunit beta)
- SLC18A2 (solute carrier family 18 member A2)
- CLNK (cytokine dependent hematopoietic cell linker)
- UNC13B (unc-13 homolog B)
- SYNGR3 (synaptogyrin 3)
- MYH9 (myosin heavy chain 9)
- MRGPRX2 (MAS related GPR family member X2)
- DOC2A (double C2 domain alpha)
- APOLD1 (apolipoprotein L domain containing 1)
- SCN11A (sodium voltage-gated channel alpha subunit 11)
- CPLX3 (complexin 3)
- CPLX4 (complexin 4)
- STX3 (syntaxin 3)
- RPH3A (rabphilin 3A)
- FCER1A (Fc epsilon receptor Ia)
- SYNGR2 (synaptogyrin 2)
- BTK (Bruton tyrosine kinase)
- GPR15LG (G protein-coupled receptor 15 ligand)
- PIK3CG (phosphatidylinositol-4,5-bisphosphate 3-kinase catalytic subunit gamma)
- KIT (KIT proto-oncogene, receptor tyrosine kinase)
- ABCC4 (ATP binding cassette subfamily C member 4 (PEL blood group))
- PLEK (pleckstrin)
- ABCA12 (ATP binding cassette subfamily A member 12)
- GNAI1 (G protein subunit alpha i1)
- SYT1 (synaptotagmin 1)
- HCK (HCK proto-oncogene, Src family tyrosine kinase)
- MYH10 (myosin heavy chain 10)
- PPFIA3 (PPFI scaffold protein A3)
- NAPA (NSF attachment protein alpha)
- RAB11FIP5 (RAB11 family interacting protein 5)
- SNCA (synuclein alpha)
- TRAPPC11 (trafficking protein particle complex subunit 11)
- CORO1A (coronin 1A)
- SYT5 (synaptotagmin 5)
- EQTN (equatorin)
- SYT11 (synaptotagmin 11)
- VAMP8 (vesicle associated membrane protein 8)
- PIP5K1C (phosphatidylinositol-4-phosphate 5-kinase type 1 gamma)
- STXBP3 (syntaxin binding protein 3)
- FCER1G (Fc epsilon receptor Ig)
- PCLO (piccolo presynaptic cytomatrix protein)
- EFR3A (EFR3 homolog A)
- SACM1L (SAC1 like phosphatidylinositide phosphatase)
- SYT12 (synaptotagmin 12)
- KLRF2 (killer cell lectin like receptor F2)
- SYK (spleen associated tyrosine kinase)
- DOC2B (double C2 domain beta)
- NKG7 (natural killer cell granule protein 7)
- SV2A (synaptic vesicle glycoprotein 2A)
- SYN2 (synapsin II)
- RAB11FIP2 (RAB11 family interacting protein 2)
- RASEF (RAS and EF-hand domain containing)
- TSG101 (tumor susceptibility 101)
- CRHBP (corticotropin releasing hormone binding protein)
- S100A13 (S100 calcium binding protein A13)
- UNC13C (unc-13 homolog C)
- TMEM79 (transmembrane protein 79)
- ORAI1 (ORAI calcium release-activated calcium modulator 1)
- RAB26 (RAB26, member RAS oncogene family)
- CHGA (chromogranin A)
- CBL (Cbl proto-oncogene)
- SYT2 (synaptotagmin 2)
- SYT7 (synaptotagmin 7)
- BICD1 (BICD cargo adaptor 1)
- STXBP2 (syntaxin binding protein 2)
- ARL8B (ARF like GTPase 8B)
- TMEM167A (transmembrane protein 167A)
- SYT8 (synaptotagmin 8)
- GNAQ (G protein subunit alpha q)
- IGHE (immunoglobulin heavy constant epsilon)
- SYNGR4 (synaptogyrin 4)
- A8MWL6
- MILR1 (mast cell immunoglobulin like receptor 1)
- CPLX2 (complexin 2)
- UNC13A (unc-13 homolog A)
- OTOF (otoferlin)
- NKD2 (NKD inhibitor of Wnt signaling pathway 2)
- CDK5 (cyclin dependent kinase 5)
- NR4A3 (nuclear receptor subfamily 4 group A member 3)
- SYT6 (synaptotagmin 6)
